Factor: NFKB2 (nuclear factor kappa B subunit 2)
Organism: Homo sapiens
Source: GTRD 20.06 (part 5 of 5)
Method: at least one ChIP-seq meta-cluster of the factor in the promoter, -1000 to +100 bp from the transcription start site

Bound genes, continued:
ETFDH, UBA5, AC026523.1, AC004825.2, CHKB-CPT1B, CLCN2, SLC46A3, ENSG00000225975, RPL10P15, COA5, MAPK14, BBLN, ST20-MTHFS, ZNF833P, TRUB1, TRIM21, USE1, LINC02265, ZNFX1, COG1, LOC124902079, PPT2-EGFL8, LOC105369736, TMEM74B, HLA-C,
MAP4K2, LRRC23, THADA, DPY19L2, ME1, HLA-E, COX10, SH2B1, LOC105370947, DEGS1, LOC124900212, ERAL1, MYO1F, SNORD54, CT66, FAM107B, SMPD4, UNC45A, RN7SL394P, NAF1, CTDSPL2, ENSG00000258017, EIF3M, C6orf52, ZNF224,
RABEP2, MAPK9, TAF12, ZW10, NFKB2, ENSG00000181135, CMC1, NT5C, SDHA, AL596087.3, ENSG00000271099, ADAM17, CTU1, LOC124904671, H3C7, PARM1, BDNF, ENSG00000203709, TEMN3-AS1, AP006287.2, SMU1, ITGB3BP, ENSG00000255835, KIF13B, AC124067.1,
DHFR, MAVS, ZNF782, AC005229.4, LOC124900443, UNC50, ANKRD28, AC093904.1, ENSG00000280916, SPICE1, UXT, RPL30P12, AC025165.5, SMOC1, PPIH, AC083843.2, THEMIS2, AL008718.2, AKAP3, BUD13-DT, GPN3, OR6J1, SLC37A1, ABHD5, MARK2,
SNHG17, TNFSF13, TMBIM1, SRSF3, LINC02393, GGA2, ST8SIA1, TERT, JADE2, POLR1B, RASD1, TEPSIN, EXTL3-AS1, RNPC3-DT, RN7SL774P, HSBP1, AP4M1, CNTN4, CDC37L1, NDUFAB1, ENSG00000259712, PPIEL, LINC00921, DIAPH1, MIR2117HG,
SNRPB, SCAMP1, EPOP, ENSG00000280426, NIPBL, DCBLD2, ENSG00000183308, AP002358.1, CTTNBP2NL, DOCK7-DT, AC120498.9, CMTM2, GLB1L, HAUS8, TTBK2, MIR146B, ANO6, DECR2, WDR11, FAM168A, RHPN1, SLC9B1, SDK2, ENSG00000233683, TRAF6,
SRSF4, TPD52, DOCK6, TOMM6, RNU6-1, ING3, IRF2-DT, NUTF2, ZNF382, MIR4487, CLDND1, ENSG00000203706, COPB1, UCKL1, VGF, MIR3124, MGAT2, ENSG00000214369, BCL2L13, C6orf62, ZFYVE21, ENSG00000182621, ENSG00000203761, RPL7AP83, SLC17A6,
ENSG00000269038, IGHVII-30-21, RIOK2, ZNF576, DDHD1-DT, H2BC7, INSM1, CATSPERG, RABGEF1P2, ERLEC1, ENSG00000176912, FGF18, HYAL3, CTDP1, MRPL34, LCORL, CD164, GSE1, MIR378A, TGFBR3, PSMC3IP, FKBP3, ENSG00000275406, CAMK2D, RBM6,
SDHAF2, LINC01970, PRKAG1, CLTCL1, IER3IP1, XPC, MCF2L2, HDAC5, ASL, RFX5-AS1, CFAP263, PPP4R3B, ING2-DT, IGLV8-61, FOXN3-AS1, DDX51, TENT2, INPP5D, CRACDL, PIAS4, KCNH5, AC136475.5, SARS2, SPTLC1, RNU2-4P,
CCDC66, DENND2D, LRRCC1, UBE2V1P4, LIAT1, THRA, VWA7, SNRPA, ID3, KCTD21, SSX2IP, STEAP3-AS1, CAT, POLR2G, OXA1L-DT, TESMIN, TOR1AIP1, RBM7, AIMP1, SLIRP, ZNF236, ENSG00000263307, PRPF40A, PYCR3, TOX-DT,
ARHGAP32, IL15, GOLGA3, AC008738.1, NCF2, STXBP3, PCCA, AP001267.1, STS, PMFBP1, ENSG00000258101, CFAP91, DNMBP, ULBP3, RNF10, PIWIL4, RPL36A, DNLZ, LINC02642, CENPU, LINC00494, MRPL10, AC011468.5, HOTAIRM1, SIPA1L3,
ANO3, SNU13, MARCHF5, LNX2, CDC23, HSPA4, TMPRSS13, TMEM80, SIK3, TIMM23, SMAD7, TMEM87A, NOC2L, ENSG00000274569, NAPB, FAM193A, AC007029.1, SLC2A9, ENSG00000233871, IRAK2, BICRAL, ARRDC1-AS1, ATAD2B, FAM174A, NOB1,
PGAM5, NPL, SLC35A2, SS18, ATP6V0D1-DT, RASA4B, SLC25A22, NABP2, H3P25, SRI, BPHL, HADHA, PSD4, BCDIN3D, ENSG00000273184, AP001178.1, ECT2, KBTBD3, SLC68A1, GAD1, IGLV4-69, HECW2, QRICH1, ZNG1A, SIRT3,
MIR7-3HG, ENSG00000255234, ENSG00000240163, CDK5RAP1, BAD, UMODL1, MAN1B1-DT, CLK1, AC026954.3, ENSG00000271578, ENSG00000253234, TMEM14B, MRPS24, FAT2, SPATA6L, NUDT1, PARP11, GM2A, AZIN2, LOC100130620, SNHG21, CDK19, RTL10, GNS, LTA4H,
RFTN1, MIR3188, LRP10, ENSG00000225506, DMTF1, ENSG00000260992, SLC29A3, ENSG00000178734, RPL8, TRIM26, BFSP2, MOSPD2, SIX5, BCAT1, MCPH1, TNIP1, ATG4C, BNIP1, TXLNG, FXN, TBC1D13, SPTLC2, AL022157.1, RPL32P27, ASB6,
RIPK1, CPT2, CRY2, SEC22A, SEZ6L2, QPCTL, JMJD8, GALNT2, PARN, IFI44, AL354707.1, LINC02583, SEMA4D, DVL3, C9orf72, RNU6-1236P, CFAP36, CLCF1, HIPK3, DYNC1I2, GPT2, DENND11, BCORL1, TIMCC, PPTC7,
BCL3, C5AR1, EIF4B, TKTL2, IL3RA, LINC00972, ZNF271P, GCSH, SUSD6, AC104389.5, AC096649.1, MCOLN1, LINC01149, IAH1, PALS2, SFTA3, ROCK2, ENSG00000144785, CCDC62, ZFP91, NRP2, AKNA, DPH3, ZNF324, AL078612.1,
IGHV4-34, BROX, HSDL1, FAM86GP, NDUFA5, MAPK8IP1, AC006159.2, TMC4, MDFIC, ENSG00000250264, GPR3, SIX4, DCLRE1A, AP001189.4, ZSCAN16-AS1, PURB, USP51, ZNF836, CASP4, TBC1D8, FBXW9, RASGRP3, RNU6-1287P, DNAJC30, SCAMP3,
BNIP5, ZNF890P, SMARCA2, ENSG00000233797, LIMK2, SUGT1-DT, GCH1, BLCAP, TNPO1, IRF1, CA11, MIAT, RSBN1, ENSG00000262560, SLC7A11, MRPL17, IDH2, MT-TN, LOC124903956, HNF4A, RANBP6, ACOXL, ZC3H8, PCDHGB7, ALYREF,
MIR4477B, EIF3K, PSMB8-AS1, AC109347.2, IFIT3, ENSG00000169084, JSRP1, LINC00937, PDP2, ENSG00000280440, SNX12, SEC24A, ATP13A3, SKAP1, HSPH1, SPRY4, KCTD1, SOCS3, TTC23, TMEM141, CCNK, CLGN, BTBD3, TMEM169, ATP8B4,
C11orf24, ATP5ME, ENSG00000229715, CTHRC1, CD48, RN7SKP114, ENSG00000261759, MYLIP, LINC02179, STK4-DT, TOMM40L, ATP5PF, ENSG00000272916, AC010328.1, AL354892.1, ENSG00000231294, AC024267.3, SF3A1, ABCA4, MIR1538, ZNF263, TAF2, HNRNPA0, NUP93-DT, ENSG00000255254,
ZBTB6, ZNF460-AS1, ENSG00000283635, PAX8, AC233280.1, OTUB2, PSPC1, Z94721.1, ACSBG2, SPATA32, KDM7A, CHMP3, AC048344.4, GPR85, CFAP298-TCP10L, ENSG00000228288, CEACAM21, GPR176, NDUFV1, AL162385.2, SLC27A5, GAS7, RTF2, CTU2, CACNB3,
AL161729.1, FTCDNL1, PRR16, MYB, ENSG00000235021, MACO1, KIF15, AC091212.1, ANKRD34A, LOC124904542, KIAA1328, HDAC6, ENSG00000265136, CNOT10, TADA2A, LIMD2, LOC124900370, AC090572.3, ENSG00000277035, ENSG00000232546, IQCE, EPAS1, PTK2B, ENSG00000266202, GYS1,
AHCTF1, CDKN1A, RIMKLA, AC104662.2, SNAP25-AS1, FBXO45, AC108136.1, RPL36A-HNRNPH2, MRM1, RNVU1-32, RGL2, ENSG00000250243, YBEY, UNK, ENSG00000230521, MRPL28, ENSG00000255198, RASSF7, ZC3H11A, ZNF764, SYPL1, CDH12, EP300, PHC1, PTK2,
CKAP2, SLC41A2, C2orf15, RNA5SP60, PIEZO2, ZBTB33, ZNF627, ENSG00000281348, HBP1, PITPNA-AS1, NOP16, AC093249.2, CIT, SRSF10, LOC124900406, FAM32A, P2RX4, H2BC3, RPH3AL, HIPK1, SIRT6, ACAP3, FHIP1B, WDR83OS, ARMCX5-GPRASP2,
AASDH, ENSG00000250519, MIR3143, AC064807.3, AC068196.1, LINC02366, PHF2, B4GALT4, NAT9, CCNB1, C4orf36, CACNA2D4, THUMPD1, TRMT1L, PLA2G6, MEGF9, MATR3, PCDHGA10, ABCB10, PSME3, LETM1, ZNF213-AS1, CCDC137, ZNF616, TRA2A,
CDC40, LGR6, ENSG00000260455, PLCD1, DOCK8, THBS3-AS1, ANKRD17-DT, DVL2, PRPF38A, LINC02945, BTBD7, LOC392787, SERINC5, ZSWIM6, SLC7A6OS, PSG9, SNORA26, SNORA1, DOC2B, ENSG00000283233, SBSPON, MIA2, SERGEF, PRPF39, NDC80,
RUMY2, MIR3181, PTEN, ZNF491, ENSG00000255299, CITED2, RPL18, ENSG00000280233, TMBIM4, GDPD5, ZNF710, EFHB, SNX2, MIR4736, NUDT4, FBH1, MRNIP, GORAB-AS1, SEMA3A, AL031710.2, PRKD3-DT, ENSG00000235449, SNX11, DUSP19, LYRM1,
MAN1B1, ALAS1, H3P43, MFHAS1, MC5R, SUGT1, FBXL22, PRIM2, SYNE2, XPR1, BLM, AMDHD1, FANCF, AC091271.1, PLIN3, NUTM1, ENSG00000255045, H3P3, FBXL17, DAD1, GNB5, AC078909.1, AL034428.1, CTPS1, PPDPF,
ENSG00000267581, THOC5, WDR35, ENSG00000268870, LOC124900193, ENSG00000279161, RTBDN, SPINT2, EGR2, SDC2, ZNF746, P3H3, MIDEAS-AS1, RIBC1, NBR2, ISG20, CHD1, HERC4, ENSG00000229539, TRIM37, ZNF699, TMEM147-AS1, LOC105372424, AC004895.1, RAB28,
TAB3, ENSG00000265799, BMP2K-DT, CNOT2, NDUFB4, CYB5R1, PARP1, EPHB1, MND1, BCAR3, ENSG00000213205, NFKBIL1, TMEM198, ANKRD53, HACD2, SCP2, ZNF791, KIAA1958, ENSG00000239969, MRPL12, ENSG00000250562, CXXC5, RNU6-913P, RHBDD1, ERP44,
ENSG00000214106, RPS10-NUDT3, ENSG00000168852, LAMP3, ZNF337, ZFP82, DDX41, MAD2L1, INTS14, LOC101928893, NEK9, ENSG00000257327, ENSG00000233352, PUSL1, NANS, SNX30, MS4A7, PGAP1, PUS1, ENSG00000279119, PRELID3A, CPSF7, GART, ZKSCAN5, PPP1R13B,
ZNF620, ATG9A, ENSG00000242073, EDC4, PSMD11, C21orf91, ARG2, REL-DT, RAD18, L3MBTL1, CSE1L-DT, TARS2, STIM1, ENSG00000254860, SPATA4, CIMIP2A, ZNF385A, GALNT3, CREM, ENSG00000228265, AL355306.2, XPO4, STAU1, APOBEC3G, DMTF1-AS1,
BCAP29, AC011586.1, ALDH7A1, ERMP1, UQCC4, RPAIN, TMEM263, KRR1, MICAL1, PRRC2A, IPPK, ENSG00000232218, ENSG00000249372, BTBD7P2, RESF1, GALK1, NEXMIF, MCOLN2, RPS2P32, ENSG00000249240, CD7, ALPK2, GSTP1, SLC38A2, C10orf143,
UBAC1, ISY1, VPS25, SNHG33, DNAAF3, ALKBH1, GPATCH2L, CD99, BTK, SIPA1, MANEA, SLC7A5, EIF2A, SLC25A40, CTBP1, BUB1, COX5B, RNU1-139P, SHF, ANK3, BKGD, AOAH, RASAL3, VPS35, ENSG00000283515,
XNDC1N, RABGEF1, WDR91, ZBTB7A, SPG11, CLUHP6, SURF1, SERTAD1, LNP1, LINC01089, GTF2IRD2B, EIF5A2, SLC6A8, PTCH1, TNKS2-DT, MPP7, CSRP2, MIR3613, CANX, ENSG00000253666, SC5D, PRKG1-AS1, AOPEP, ENSG00000256311, NHSL2,
AGR2, CERS2, ENSG00000253695, HMGN5, SNORD104, CHRNA7, RAD9A, ENSG00000235522, LINC01635, UBE2T, CHMP4A, NAA80, BFAR, HDIP1, EGLN3, ENSG00000254755, MXI1, KIF11, ABCC5, HIST2H2AA3, RN7SL363P, CALM2, MSANTD2, AC008875.1, ENSG00000255139,
ATP6V1F, CDKL5, ENSG00000236008, LINC02709, GTF2IP4, BUD31, SCARF2, MAD2L2, SBDS, SDCBP2-AS1, ENSG00000260475, MT-TQ, AC022146.2, PPP1R16B, UBE2G2, MIR6821, PDE8B, ENSG00000249740, MUC12-AS1, ELOF1, FMNL3, MAP7D1, DNAJC1, NLGN2, TUBB2A,
USP35, ENSG00000254909, NCOA3, SH3BP5L, LIG1, GPBP1, PRKCE, YARS1, SLC25A43, ILK, MIR210, MYBBP1A, ZNF12, HSPA1B, ENSG00000226864, SLC48A1, TM9SF1, UBP1, TRAJ12, ENSG00000278324, SH3BGR, ALKBH4, ENSG00000258256, LINC01775, NUP205,
LRRC8C-DT, GABPB1, TTC32, ACADS, ADA2, ENSG00000263884, TCF4-AS1, CUL9, ENSG00000236540, MUC13, PRKAB2, UPK2, ZNF33B, CCDC88A, DRC4, PARVB, AL139412.1, ZNF606, DTNB, ENSG00000270917, ENSG00000254699, RIOK3, NCBP1, AC104985.1, VANGL2,
ACKR3, IL23A, TMF1, GAA, CLECL1P, CFLAR, ASXL2, PCNP, ENSG00000272645, WNT10B, LOC107985532, CDKN2D, FBXL6, ENSG00000148362, H3P36, AC007349.4, ALDOC, AC099508.2, AC022364.1, TUT1, CNR1, RAB5A, ENSG00000120341, CSNK2B, ENSG00000234350,
KLF16, RAC2, NELFA, AXDND1, HIVEP1, MED9, LYN, LINC01128, ENSG00000277496, HMMR, WDR45B, TMTC2, F5, CCDC88B, ENSG00000232896, SMIM2-AS1, SCAP, EIF2AK3, ENSG00000255121, F12, AGBL5, FKBPL, IGLVI-70, AC092132.1, RPUSD2,
TFAP4, S100A10, SHBG, ABRAXAS2, ACOX1, FAM86DP, LCDR, ENSG00000257355, FBXO31, PTPRG, RRAGC-DT, RPS2, PSEN1, ARHGDIB, SMC4, JUN, BTBD2, KLHDC2, P4HA1, CCT5, ACBD4, RRP12, SUCLG2-DT, KANK1, CABP1,
ENSG00000252211, AC131934.1, INCA1, ENSG00000240777, ABHD6, FAM149B1, PI4K2A, ARL16, AC122688.2, MAN1C1, FCRLA, AHRR, SERBP1, TDRD3, SIMC1, NDUFAF6, CARD10, TRAFD1, LINC01409, AP003419.2, TFIP11-DT, SLC31A2, AGL, ENSG00000277718, SAMD11,
EIF2B1, BNIP3, CHKB, AZIN1, ENSG00000238058, HORMAD2, SRP14, HDAC2, KBTBD2, AAMP, MIR4479, CAPN10, SMIM30, AC127024.6, COX20, ENSG00000275981, LINC00239, STRADA, ENSG00000273269, PURG, SLC52A2, PRKAR2A-AS1, ENSG00000251445, TRIAP1, TTK,
FAM131C, PELP1, TSLIG1, WAS, LOC388282, EPN2-AS1, AC008763.1, POU2AF3, AL138831.1, ENSG00000259066, RAB3A, ZNF326, CLEC7A, EDF1, GREB1L, ENSG00000268750, PPP1R12C, PPCDC, KSR1, GON4L, PRKY, MIR4531, PCM1, S1PR2, CIAO3,
NR5A2, GNL3, RNU7-27P, SPOCD1, ANKRD54, ZNF302, SIRT5, MYH13, PACRG, TSC22D3, ADARB2, TM9SF3, LBR, CRNKL1, ENSG00000271484, PRR5L, AP005120.1, MIR6790, CIDECP1, HARBI1, CCDC59, MT-CO2, WDR17, LINC03235, HRH1,
AC078962.2, PPP1R42, RIMS2, TBL3, OLA1, NLRX1, STAG2, MT-TL1, NEDD1, ANKHD1, GNA15, ENSG00000216378, HCFC1-AS1, ALG11, AK4, KRTCAP2, HES5, ROCK1, RN7SL3, ACTMAP, LIME1, TMEM179B, SLC25A4, DUS3L, PITHD1,
MYCBP2-AS1, SNAPC1, ENSG00000223935, FUBP3, POLE4, POLR2LP1, SERPINH1, AC009271.1, NAALAD2, PCNT, EEF1A1P23, LINC02328, ENSG00000237021, RPN2, AMDHD2, ENSG00000260874, HARS2, HLCS, SNORD82, GMIP, PTDSS1, CYB561D2, TMEM62, URGCP, PKMYT1,
FBXW2, RCOR2, ENSG00000221990, IGFLR1, TDRD5, RPL39, H2AC12, IGDCC4, ACSF3, BUD23, ENSG00000265257, MYOM1, TP53I13, UBE2I, FBXO46, SPESP1, RNA5SP493, ENSG00000270759, OSTM1, CCBE1, GLT8D1, WSB2, LONP2, ENSG00000214189, AP003031.1,
TNFRSF11A, IRF5, ATRX, USP8, TRIM15, OR5AC2, ARID3A, AHI1, BANK1, ENSG00000282501, CRTC2, DNASE2, SLC25A29, MIRLET7I, CUL7, PANX1, NSUN6, ENSG00000274430, RND2, ENSG00000260774, LCP1, AC103809.1, GDAP2, SGPL1, CCNYL1,
SPECC1L, GCA, MTMR2, PPP1CC, AGO1, TMX1, PSME1, ENSG00000260526, BTD, C1orf74, DYRK3-AS1, ENSG00000267385, RNA5SP505, TP53TG1, LINC00114, P2RY11, SLC20A1, ADGRB2, PRSS41, PLD3, SLC25A5-AS1, AC007014.2, ADPRH, HOMEZ, ITIH3,
FHAD1, NT5C3A, PLCB3, ENSG00000257303, ZMAT3, KCTD2, LINC02268, CAAP1, RBM33, CCDC169, KPNA4, LOC124904382, MSGN1, ZNF461, AXIN2, JPH4, NAP1L4, CCNG2P1, CNKSR2, MLF2, CCNI, AC010980.1, AC243960.1, ENSG00000227014, MRPL36,
GPR17, SDHAP3, ST6GAL1, AC069234.1, CHD3, TRMT11, RNA5SP487, CDK5R1, LEPR, PSMC6, ZGRF1, ZFHX2, PRKCSH, PRORP, B3GALT9, NEK8, ISG15, AL121890.3, AP002856.3, UIMC1, ENSG00000259144, AL161756.1, RPS15AP34, ERBIN, ERGIC2,
APPBP2, DAXX, RPL7AP60, LGMN, ENSG00000234816, TGIF2-RAB5IF, FHIP2A, DUS2, SCAANT1, ENSG00000224505, SLC39A11, OAS3, RPL36, TMEM175, LINC02722, PSMD4, CERS5, ENSG00000272086, UTP11, SUV39H1, ZNF181, TPGS1, TAS2R40, AC100830.3, GSK3B,
SLC25A19, PTPN1, CKLF, MIIP, CAD, AL358473.1, CSAD, TCF4, DNA2, PKN2, NFATC4, AL645941.3, TRIM8, ENSG00000279356, SLK, CDIPT, LRRC27, PEX39, NISCH, SORBS3, JMJD7, FAM161A, RARG, MIR4513, TSEN54,
PGP, AC137590.2, NR4A2, ENSG00000220347, MCU, UBE4B, APOBEC3A, KHNYN, LOC100130612, TPP1, DHRS7, HSP90AB1, PLEKHA8P1, PLSCR1, AL136982.7, LINC03146, MORF4L2, AKAP12, LINC01703, TMEM223, ELAVL1, RNU6-390P, AC008608.2, KLC2, AC008897.2,
ARIH2, Y_RNA, RETREG2, LINC00347, PRRG2, CHID1, PRPF18, AC006450.1, AMPD2, CASP9, FAM185A, ASCC2, CRIP2, LOC105378482, POLE3, DDIT3, SRP68, APOO, ENSG00000250061, TET2, LCMT1, DPH1, CYB561D1, CHIC2, NDUFB5,
RPL23AP77, TBCC, FXR2, POLD4, PPP1R15A, USF3, OSBP, ZG16B, ABCB8, MTMR12, AP001363.2, EEF2, SDHAP2, ACY3, ATP6V1A, BCL9, RAB8A, POFUT2, PRR12, TMEM87B, SYNGAP1, ENSG00000174325, AC007663.3, ENSG00000235944, EMB,
SNRPD2, EEF2KMT, RTN4, RCBTB2, USP11, SCG3, CDH13-AS2, MAPK1IP1L, ZNF44, FN1, MTCO3P12, ENSG00000167807, NDUFAF2, TRMT10C, IGHV3-23, CEP104, RPS15, ABI2, FGD3, AC009511.2, Telomerase-vert, PCBP2, ZNF79, NOL4, HLF,
ENSG00000249786, HINFP, ATP13A2, EOMES, ZNF786, ZSCAN12, SETD9, REXO4, ARHGAP12, SNAPC2, RUBCN, SNORD3J, BIN3, MEI1, CENPL, MYO1G, SNX17, DCTN3, CC2D1A, ELP1, TNIK, NECAP1, ZKSCAN4, ENSG00000280304, AJ239322.1,
NXT1, CRYZL1, ZSCAN21, SNORD59A, ARNT2, FAM66B, RN7SL172P, DAPK2, ENSG00000174840, UTP6, CASP8AP2, LRTM2, RSU1, CORO1B, MARCHF10, AL359232.1, USP22, PDZD8, ROM1, ENSG00000274086, PCSK7, AC005523.1, NAE1, UBE2Q2P13, CHI3L1,
EGOT, RN7SKP21, DPF1, PSTK, TCTA, C2CD2, MARCO, SLC12A6, ATF7IP2, UNC5B, SGPP2, ENSG00000263020, WDFY2, ELP3, THAP9, LOC100421673, SOCS6, TMEM33, AC245052.1, PEX5L-AS2, SKAP2, ZNF594-DT, MT-ND1, TPRN, AC073508.3,
ENSG00000272657, PPIL6, PSMF1, MAP1A, AC024267.6, RNPEP, PSMG3, DLGAP4, RPS27L, SNX19, NPHP1, IGHV3-63, PPP6R2, SSH2, MIR5684, ZNF540, STK33, UGGT1, DOLPP1, AP001062.2, GRPEL1, PPP1R21, AF111169.3, CCDC13, MED27,
AP003119.3, ECPAS, ENSG00000279250, ACP3, CAPN7, VASP, USB1, VMP1, ARL8A, LOC105371279, GOLGB1, TIRAP-AS1, PPM1B, RASAL1, RFESD, RPS26P59, LINC01347, RARB, AF129075.2, RNF103, PPP2R5A, PITX3, MCM10, RAP2B, AK8,
VAX1, RNA5SP168, UBL4A, ENSG00000279063, GVQW3, ADGRL1, CDC42, FCHSD1, C17orf75, CYP20A1, MCMBP, TFG, MICOS13, PABIR1, PEAK1, CDC14A, EXOC2, PRMT2, MRPL54, SPRYD4, AL049597.2, ATP1A4, NMNAT1, C19orf47, MFGE8,
CSTPP1, P2RX6, ZNF230, ENSG00000234261, TRIM7, ENSG00000279074, MRPS2, ENSG00000258311, SIGLEC5, GNA11, C2orf76, IFT20, EEF1GP7, HK1, ENSG00000260404, CPED1, PEF1, FIRRE, MIR3945, LINC01630, LTBP2, ENSG00000268643, H2AC10P, AL352979.2, NTRK3,
MNMIP1, ASTE1, FBXW10, EXOG, KMT5A, RAD51, KCNIP2, LRRC51, SERTAD3, BAX, KCNN4, TMEM242, UBAC2, MIR7155, TRAPPC5, USP25, LTBP3, AC067751.1, ESR2, H3C1, CCDC47, MANF, SLC1A5, CR936218.1, CRIP1,
CARNMT1, NELFE, ENSG00000259747, AC011773.1, ZNF573, PSMC3, OTUD7A, TRAM2-AS1, AC096759.1, SF3A3, AC092920.1, RPP40, CDCA5, AP2A2, WDR25, MRPL52, MED15, C2orf80, UBE2N, CDC42BPG, EDAR, PNO1, PIGO, TRAPPC2L, ADCY3,
RNVU1-2, ZNF93, SNORD25, DGUOK, ZC3H14, TMEM39A, TNRC18, MCM5, CYLD, MIR5190, POLR1C, BMF, SLC34A1, MYBPC2, PNCK, CYP26A1, LFNG, HPD, AC011815.1, STRADB, CDPF1, DGCR6L, FAM111A-DT, KDSR, PPP1R16A,
ENSG00000260735, COX7C, IARS2, ENSG00000231304, MAPK1, GPR160, NRAV, BCAN-AS2, VMA12, BCS1L, ENSG00000254829, C9orf163, LAMTOR1, ENSG00000204110, SCAMP5, PEX13, L1CAM, AL049780.2, FAM193B, NTN1, MTCL2, VCPKMT, CCR10, KHDRBS3, ENSG00000203497,
RBM45, DPH5-DT, PIK3R5-DT, C18orf32, ABHD15, CNPY2, MED13, CLK3, NDUFA10, MEX3B, VPS33B-DT, LINC03143, AC092807.2, SLC9A5, NLRC5, ENSG00000182109, SYNCRIP, ZNF668, NEDD4L, MAST2, THY1, TM2D3, EPM2A, NHEJ1, ADK,
ATOH8, IMMP1L, HMG20B, IQCC, DAP3, TEX22, SMPDL3B, LTN1, KIAA0319, MMACHC, AC025442.1, LILRB1, VNN2, PHF13, LOC105374971, MTMR11, ENSG00000259717, ENSG00000245526, C10orf88, MAPKAPK2, NOM1, DNPEP, OPRL1, RPL15, UBXN8,
C11orf98, IGF2BP3, HTD2, KANSL1L, CORO1C, IRF3, AC093689.1, CCDC30, ASCC3, ENSG00000259641, FLT3LG, HSPA2-AS1, ENO1, ENSG00000268804, LINC00620, NIM1K, DUSP16, CTDNEP1, TIMP1, SP7, SNHG7, ZC3H10, HOMER1, ERH, RHOBTB2,
TSC22D4, ATM, ENSG00000253428, ENSG00000275942, SYBU, AC040914.1, ZNF674-AS1, ZNF71, SCARF1, FCRL4, SF3A2, ATXN1, GOLPH3, SNHG8, ENSG00000232065, CCM2, COL1A1, ENSG00000145075, FEN1, AC007686.3, ERLIN1, TNF, ENSG00000261496, PKN3, SKA1,
TUBA1C, ENSG00000282836, BHLHA15, AC116025.2, ENSG00000261071, GNPAT, TFPT, GZF1, LOC105370921, POLI, H1-9P, ODF2, CA12, WDR59, ATXN2L, SNORA48, OTUB1, ICMT, IGHV1-46, CCDC51, ENSG00000229582, APOBEC3H, AC004160.1, ENSG00000253125, EARS2,
OR1X1P, HES2, FOXJ3, ZNF776, LOC105371062, DNER, ASAH2B, TEX261, USP37, CHTF18, DIS3, BAG1, YPEL2, ARHGEF7, WDR20, ENSG00000256514, SNORD4A, ENSG00000270761, AL356441.1, FIBCD1, LRIG2-DT, ZNF431, PSMA6, HYCC1, HNRNPH1,
ZNF678, ENSG00000282827, HAGH, LOC124900372, NRAS, NBEAL2, LSS, USP4, FGD5-AS1, MRPS31, PTGES2-DT, CARMIL1, AGPAT1, GOLIM4, SMAGP, DSE, SLCO2A1, ZNF706, FGFR3P6, ENSG00000233720, TNFRSF14, VSIG10L, SYNJ2BP-COX16, ENSG00000283138, CCDC88C-DT,
DNAJC22, SOWAHC, BMP4, CHCHD10, AC064836.3, HCFC1R1, LINC02798, ZNF827, NDUFC2, ZNF76, DUSP2, Z93241.1, GOT1-DT, AC062032.1, INTS12, UBE2J1, NSD2, STK25, ENSG00000257052, RNU6-893P, FHOD3, KIAA1217, TPM3, NRG2, CD69,
MT-TD, SOX2-OT, RRAS, RNY1, AC020910.5, LINC01607, POP7, THOC1, ARRDC2, ENSG00000184220, BLVRA, EIF6, PRRC2C, MDH1, SLC4A5, DR1, PPP1CA, LGI4, ENSG00000214533, CELF1, ACHE, GLS2, EMC7, ENSG00000228816, MKLN1-AS,
RNA5SP152, DNAAF5, SAMD10, ENSG00000253257, MAPKBP1, PPP2CB, AGK, TENM3, AC005972.1, MRPS26, CBX1, CES3, TAGAP-AS1, DDX18, YJU2, DENND6B, TAOK3, HYLS1, SNORD46, ANKRD33BP1, CNDP2, STRA6, ZNF235, AC100793.2, RBM15,
PATJ, POLR2J, HOXD11, DFFB, HNRNPA2B1, PTPN2, ZNF143, MAP6D1, MIR5698, WDR62, UPP2, ENSG00000213297, AC022098.4, FADS1, FZR1, MRFAP1L2, FYRD1, AC117500.3, TUBD1, ADNP2, G2E3, MIR9-1, NFAT5, ERGIC1, CYP2U1-AS1,
ENSG00000115239, ZNF230-DT, TSPAN9, MIR4482, POLR2L, GPR132, ARHGAP33, TTC7A, MCCC2, NR2C2AP, RPL21P122, KLHL21, CBLN2, REX1BD, HSCB, PTPN7, NSD3, S100A2, ZNF221, BAMBI, TMEM120A, ZNF232, ZNF84, SLC41A3, PTBP3,
ENSG00000248587, NAA40, KLHL12, SSBP3, LINC03009, METTL16, AC010761.6, TLR5, ALMS1, ELL, HMGN1P33, NAA30, TBC1D2, GEMIN4, AC005522.1, AQP3, ANTKMT, ENSG00000272556, GDPGP1, MSL1, UQCRHL, FMO4, CEP19, DUSP22, TBCB,
HSP90AA1, PLOD1, SLC25A12, DBR1, ANKRD39, NUP133, DNM1L, ENSG00000259235, ENSG00000236172, RPL21P59, TMOD1, AC233992.3, ZNF106, PLA2G15, SLC16A9, SLC60A2, AC007795.1, RPL10AP6, CD28, USF2, CSGALNACT2, AP000757.2, GNAI2, YJU2B, PROSER3,
SFPQ, ENSG00000275906, CBFB, CCNQ, IDS, CENPW, CACFD1, LOC105369728, TRNP1, PPP2CA, TOR1A, TSSC4, ACVR1, CARD19, SLC39A3, KCTD5, KMT2A, C9orf40, RN7SL430P, SMG7-AS1, NME2, ARID4B, AC026458.2, DNAJB1, PTPA,
ECE1, ENSG00000265342, PRDM2, DPP8, ENSG00000272523, FCF1, LONRF1, TXNL4A, PATL2, YOD1, PDE5A, CFAP97D1, TNFRSF11B, ACTR6, AC074286.1, CHURC1-FNTB, TBCEL, ENSG00000206828, JAKMIP1, ZNF770, ZSCAN10, LINC02105, STK10, ATOSB, ZFYVE1,
GOT2, ENSG00000283580, KRT8, RNU2-2, MIER3, SPOP, ENSG00000267322, EEIG2, ENSG00000229666, GXYLT2, BTNL8, SLC9A6, RAG1, HOXA10-HOXA9, SPECC1L-ADORA2A, LINC00607, STOML2, GSR, ENSG00000197182, R3HDM2-DT, ENSG00000267797, PAFAH1B2P2, TBC1D10B, UBE2H, ARMC7,
TRAPPC9, INTS2, NEK11, PIK3CB, ENSG00000267097, CCNT1, DNAAF6, RFWD3, SEMA4B, ENSG00000275559, SAMHD1, ENSG00000242444, ENSG00000229931, ENSG00000267191, ZNF321P, LINC02927, CCDC3, FAM78A, NDE1, CNNM2, KIAA1143, COPZ1, SNRPA1-DT, PIP4K2C, AC004917.1,
NEU4, THBS1, ZNRF1, TRIM23, ENSG00000279041, FRG1HP, CA9, RPL19, ENSG00000228144, ZNF512B, ARHGEF10, SCAF1, FMO8P, ITPK1, COPS8, RDH11, ZNF878, RBM17, LOC124904917, KSR2, INTS8, ZNF436-AS1, ENSG00000258384, PEX14, CALD1,
PISD, TRIM31, MYORG, NUP160, MAPT, TP53TG5, ENSG00000273340, RPS8, TYMP, ATXN7, RANBP2, DPPA3P10, AL135905.1, RBM38, ZNF519, ENSG00000235910, ENSG00000253865, ZDHHC23, LEPROTL1, PIGX, PSMA2, GTF3C1, LBHD1, SLC28A2-AS1, PAX5,
CAMK2G, CPNE7, CCDC127, ATP6V1E2, OLFML2A, CNPY1, CAPN15, MYD88, CFAP418-AS1, ENSG00000236591, SMARCB1, COLCA1, RNASEH2C, AC099541.1, TIGD2, CCL25, CNOT6L, PLAU, CYS1, MYC, SEPTIN7P1, FLT4, ALG6, RNU6-610P, SSU72-AS1,
SWT1, ENSG00000225864, DENND5B, RUSC1-AS1, TCOF1, MT-RNR2, RPS3, SIN3A, GLDC, AATF, MIEF2, LINC02498, GBX1, ZSCAN16, MIR4521, SYN1, ENSG00000237590, MGME1, CPSF4, RNU4-1, LOC124904411, ENSG00000258304, KIAA0513, VPS45, SCAND1,
CNOT9, AC114956.1, LMTK2, PRKAG2, BCL11A, CDC20B, KCNN3, ARHGAP24, HBS1L, CROCCP3, NTNG2, ENO1P3, ENSG00000004866, SKI, ZSCAN25, KBTBD6-DT, SMTN, CLNS1A, GPX7, ZCCHC18, SSB, ENSG00000263934, WRAP73, LINC00928, PYGO2,
UFD1-AS1, KIF1C, EFTUD2, XXYLT1-AS2, PTMA, RAB8B, SAMD4B, KIAA0586, AL031670.1, NDUFC1, AC069185.1, VPS11, SNF8, SLC24A1, ENSG00000272969, MRPS30-DT, CGAS, SIGLEC10, SLC35E4, FAF2, SMARCAD1, TMEM69, AGAP3, EIF2S3, HMGB3,
ENSG00000266955, RAB3GAP2, SPTBN1, JOSD2, FAN1, KLHDC1, CHAC1, ENSG00000239828, H4C1, SAYSD1, PNRC1, CHPF2, AC090587.2, YWHAB, UBN1, ZNF347, NOPCHAP1, EDRF1, ENDOV, GASK1B, PRR18, YME1L1, MSX1, CCT4, PCMTD2,
UNC119, MILIP, DRG2, MKKS, ENSG00000229097, C19orf73, ATP5MFP1, ERCC6L, EPC1-AS1, C14orf119, SNRNP40, THAP7, CEP250, ATP6V0C, BLTP3A, ENSG00000235926, ENSG00000224157, NUFIP1, DNAI4, DLG1, ZNF778-DT, TMEM95, PHAX, MTRF1, SCN2A,
ORAI2, CAMK2A, RNF146, ABCB6, BRMS1L, MIR4435-2HG, P2RX1, RAB5C, MICALL2, RNU2-63P, MGRN1, TFRC, AL354813.1, ARF5, VRK3, ENSG00000279908, ZNF350, GK, GFER, CLDN16, SLC20A2, LOC105372165, CPEB2, PHTF1, SIGIRR,
RMND5B, H1-10, FBXO30, LOC389602, MREG, GAR1-DT, FAM168B, EPS8, SUCLA2, MCM3AP-AS1, CNGA1, BCL2L2-PABPN1, EGR4, RAB37, ZDHHC8BP, BMP1, TRPM8, OAZ1, MIF, ENSG00000224344, MAD2L1BP, ATP13A4, ATR, ENSG00000256377, SREBF2,
ERMARD, YKT6, ALDH3A2, LOC124900202, APIP, HGS, COL7A1, NGFR, MYO1B, TBPL1, SNORA21, LRP4-AS1, TMC8, CCL22, ENSG00000181222, RPF1, RIGI, TSPAN33, FANCI, UBR3, QKI, ANKMY2, TBC1D10A, USP12, SPPL2B,
C3orf18, MYO1D, AL445228.1, MED31, ENSG00000267570, CDKN2C, Z97653.1, ZDHHC2, REEP3, ODC1, EIF2S2, HOMER3, SRSF9, NDUFA12, UBE2F-SCLY, AC138207.4, CRLF3, ENSG00000238045, LINC02983, ENSG00000278879, FSD1L, ABCA2, MTG2, AC003092.1, GCAT,
ZNF852, LACC1, LRRC37A6P, GNPTG, HSBP1L1, AC010735.2, URB2, UBOX5, FGR, GRIN3B, C5orf63, AKIP1, RTTN, RPPH1, TIGD5, CHST11, CUEDC2, FAM50B, CRIPT, TMA16, ENSG00000225039, DTX1, KCNMA1, RASAL2-AS1, ATG101,
ENSG00000233723, SEMA4C, ESRP2, ZNF441, LETM2, SLC12A5-AS1, AKR1B1, ZNF737, DUSP15, ENSG00000230530, NETO2, SNAP47, NUP88, SERF1AP1, PLAAT2, NUDT14, MOGS, ABL1, FPGT, DOK4, SEC22B, TMEM135, C11orf68, ZNF426, LOC105378073,
AC017116.1, NIT2, NUP98, RRN3, ATP2A1, LOC100533631, MAP9, CD226, RPS15AP29, CD46P1, UBE2D2, ENSG00000279901, TBC1D17, SNORD95, NFKBIB, PHF24, PSMD2, CXCR4, RNASE11-AS1, APMAP, ENSG00000260687, DOCK7, COPS5, ENSG00000257078, ELF3,
CABP1-DT, SNORD32A, CSMD1, MRPL9, KCTD11, AC079447.1, AC106739.1, ATG10, SNORD27, CARD16, GEMIN8, LOC105376060, LINC00426, PCGF3-AS1, LRRC14, ATP1A1, ATP6V1B2, ENSG00000280852, ENSG00000263366, ENSG00000238141, C3orf38, LCA5L, ST6GALNAC6, FOCAD, TMEM134,
MYL12B, HIF3A, MIR3142HG, LOC124904048, SLC35D3, RNA5SP359, RUNDC1, FBXO36, RPA1, CSRNP2, FRYL, TGFBR2, PSMA4, LINC00863, LINC01399, DCTN1, PTPRN, C2, TMED1, RNF215, CCND3, ADAM28, RNU6-742P, ATP6V1G2-DDX39B, SLC12A7,
MLH1, FMNL2, LINC01833, WWP1, GLTP, ENSG00000254027, DUSP10, FKBP5, GCLC, MCRIP1, ENSG00000224093, PCCB, SLFN11, TMEM123-DT, RPL17P33, CHMP2B, AC093484.2, PITPNC1, ANAPC13, ZNF843, NDC1, SYDE1, BCL7B, ARL13B, TSN,
SPEN, AC009403.2, TCEA1, ANP32B, ERGIC3, ZNF778, AC008280.3, PAWRP1, POLE, ARPC5, QNG1, CNIH1, SEPTIN7-DT, GIT1, ISLR2, CDNF, ARL6IP1, AL513314.1, CAMK4, RABEPK, LINC03034, ENSG00000254779, GFUS, NEK1, TBC1D22A,
ATP1B1, AC008741.1, RNU6-406P, HMGA2, Z83851.2, CHCT1, WWC3, RPL39L, ZNF584, CLP1, BCL9L, MIR4672, DISP2, RAP2C-AS1, LINC02538, ENSG00000235513, LINC02870, RNA5SP362, LOC101927839, ZNF561, FAM78B, ZSCAN30, ENSG00000278013, NFXL1, LDC1P,
WASL-DT, MIR7159, HTATSF1, AC010271.2, DTL, FAAH2, RUFY2, ZNF599, ENSG00000166848, CHMP1B, LINC02898, RPS24, SLC12A4, COQ10B, IRAG1-AS1, ENSG00000278913, PGAP6, RNA5SP356, ENSG00000204055, HDAC9, CSPP1, ZNF200, VPS13A, LRRC42, MICB,
ERO1B, AC104564.3, ENSG00000215838, JMJD1C-AS1, ENSG00000231335, LINC02392, ANKRD11, ARMC6, CARD8-AS1, NOP9, CD55, SAE1, CNOT6, YIPF4, DDR1, ENTPD1-AS1, PBRM1, AL360091.2, XRCC5, DTWD1, ENSG00000234535, ENSG00000254929, ENSG00000249650, PPM1F, RNU1-19P,
THTPA, CTCF, TSG101, ENSG00000249519, NOL4L, ZNF708, ENSG00000280571, CFAP276, GLT8D2, OSM, ENSG00000231703, H1-5, ARHGEF39, LINC00641, ENSG00000235013, RNVU1-7, CLCN6, DPYSL3, EPB41L5, ENSG00000279212, ADGRF3, DNAJC27, NCK1-DT, PUS3, OSBPL9P5,
VPS16, ACAP1, BRAF, MBOAT1, LSM4, IL12RB1, ADGRE3, NSUN2, ZNF77, ARHGEF28, ZNF672, UPP1, TEDC2, TMEM14B-DT, FLVCR1-DT, TSPOAP1, RNF32-DT, ZNF567, TMEM187, PTDSS2, SLC43A2, PIK3R4, LOC101927708, HMGB3P22, LINC01625,
MASP1, AC010451.2, CDCA7L, TIMM10B, YLPM1, ENSG00000231547, MIR3160-2, DDX39B-AS1, RETNLB, BRD10, CHRAC1, PTPN23, WDR89, BFSP1, GOT1, AC079834.2, SMPDL3A, PAN2, ZFP3-DT, MIR3678, WDR3, VCF1, RNU6-826P, RN7SL784P, EFCAB7,
WDR76, ACO2, GLCCI1, CHD9NB, ISCA2, IL4R, MYBL1, ENSG00000227195, SULT2B1, MIR153-1, RREB1, KDM2A, DYNLL2
